# glial filament

Organism: Mus musculus
Source: Gene Ontology annotations
Aspect: cellular component
Evidence codes: ISO sequence orthology

An intermediate filament composed of glial fibrillary acidic protein (GFAP) and found in astrocytes.

Genes annotated directly (1):
- Gsn (gelsolin): located in, ISO

Identifier: GO:0097426
Parent terms: is a intermediate filament
